Organism: Homo sapiens
Source: Harmonizome dataset GeneRIF Biological Term Annotations
Set type: biological term
Association: gene-biological term associations from literature-supported statements describing functions of genes
Measurement: association by literature curation

Genes (23):
- ADAMTS5 (ADAM metallopeptidase with thrombospondin type 1 motif 5)
- AGO2 (argonaute RISC catalytic component 2)
- APP (amyloid beta precursor protein)
- CALR (calreticulin)
- CANX (calnexin)
- CD1B (CD1b molecule)
- CD1D (CD1d molecule)
- DCLRE1C (DNA cross-link repair 1C)
- EDEM1 (ER degradation enhancing alpha-mannosidase like protein 1)
- EDEM2 (ER degradation enhancing alpha-mannosidase like protein 2)
- ERAP1 (endoplasmic reticulum aminopeptidase 1)
- ERLEC1 (endoplasmic reticulum lectin 1)
- HRAS (HRas proto-oncogene, GTPase)
- KCNH2 (potassium voltage-gated channel subfamily H member 2)
- LNPEP (leucyl and cystinyl aminopeptidase)
- MAN1A1 (mannosidase alpha class 1A member 1)
- MAN1B1 (mannosidase alpha class 1B member 1)
- MAN1C1 (mannosidase alpha class 1C member 1)
- MIR451A (microRNA 451a)
- OS9 (OS9 endoplasmic reticulum lectin)
- PDIA3 (protein disulfide isomerase family A member 3)
- SERPINA1 (serpin family A member 1)
- VCAN (versican)

Gene set: trimming
